Organism: Homo sapiens
Source: CellMarker 2.0
Tissue: Lung
Condition: Non-small Cell Lung Cancer

Marker genes (3):
- HBA2 (hemoglobin subunit alpha 2): experiment (PMID 35216676)
- HBD (hemoglobin subunit delta): experiment (PMID 34804043)
- HBM (hemoglobin subunit mu): experiment (PMID 34804043)

Cell type: Red blood cell (erythrocyte), Lung, Non-small Cell Lung Cancer
Cell Ontology: CL:0000232
Papers: Single-Cell RNA Sequencing Reveals the Heterogeneity of Tumor-Associated Macrophage in Non-Small Cell Lung Cancer and Differences Between Sexes. Frontiers in immunology 2021 (PMID 34804043) | Intratumoral plasma cells predict outcomes to PD-L1 blockade in non-small cell lung cancer. Cancer cell 2022 (PMID 35216676)
